Gene set: PMC8058711-thnov11p5831s7.xls-Down-Symbol
Species: Homo sapiens
Database: Enrichr library Rummagene signatures
Study: PMC8058711
Set type: gene sets mined from supplementary tables of open-access papers
Resource: https://rummagene.com/

Labelled down (11):
TXLNA, CEBPA, ZNF445, ZFP62, MZF1, S100PBP, CEP78, HIBADH, CFAP298, RANBP6, ZNF605
